GO term: mRNA 3'-splice site recognition
Species: Drosophila melanogaster
Database: Gene Ontology annotations
Description: Recognition of the intron 3'-splice site by components of the assembling U2- or U12-type spliceosome.
Identifier: GO:0000389
Synonyms: nuclear mRNA 3'-splice site recognition
Parent terms: is a mRNA splice site recognition
Aspect: biological process
Evidence codes: IBA biological aspect of ancestor; ISS sequence or structural similarity

Genes annotated directly (2):
- CG9667 (uncharacterized protein): involved in, IBA
- Slu7 (Slu7): involved in, ISS
